hypoplasia of the corpus callosum
Homo sapiens, Harmonizome dataset HPO Gene-Disease Associations

Underdevelopment of the corpus callosum. (Human Phenotype Ontology, HP_0002079)

Link: http://compbio.charite.de/hpoweb/showterm?id=HP:0002079
Set type: phenotype
Association: gene-phenotype associations by mapping disease genes to disease phenotypes
Measurement: association by data aggregation

Genes (103):
ACO2 AHDC1 AKT3 ALX4 AMPD2 AP4B1 ARFGEF2 ARHGAP31 ARNT2 ASNS ASXL1 ATL1 BUB1B C2CD3 CEP290 CHMP1A CLP1 COG4 COX7B CRPPA CSPP1 CTNNB1 CYP2U1 DARS1 DCHS1
DDHD2 DHCR7 DOCK7 DYNC1H1 EARS2 EFNB1 ERLIN2 FA2H FAT4 FBXL4 FOXG1 GBA2 GFM1 GJC2 GLUL GNAO1 GPSM2 HSD17B4 IBA57 IER3IP1 KCNQ2 KCNT1 KCTD7 KIF2A KIF5C
KIFBP LYRM7 MBTPS2 MOCS1 MOCS2 MOGS MRPS22 MTRFR NT5C2 PIGA PIK3R2 PNKP POLR3A POMT1 POMT2 PSAP QARS RAB18 RAB3GAP1 RAB3GAP2 RMND1 SEPSECS SETBP1 SLC35A2 SLC6A8
SNIP1 SOX2 SPG11 SPTAN1 STAMBP STXBP1 TAF2 TARS2 TBC1D20 TCF4 TECPR2 TMCO1 TRAPPC9 TREM2 TUBA1A TUBB2A TUBB2B TUBB3 TYROBP UBE3B VPS53 VTI1A WDR62 WDR81 ZBTB20
ZEB2 ZFYVE26 ZSWIM6
